Organism: Escherichia coli K-12
Source: Gene Ontology annotations
Aspect: biological process
Evidence codes: IBA biological aspect of ancestor; IEA electronic annotation

Genes annotated directly (4):
- tynA (copper-containing amine oxidase): involved in, IEA
- yfcF (glutathione S-transferase YfcF): involved in, IBA
- yibF (glutathione transferase-like protein YibF): involved in, IBA
- feaB (phenylacetaldehyde dehydrogenase): involved in, IEA

GO term: L-phenylalanine catabolic process
The chemical reactions and pathways resulting in the breakdown of L-phenylalanine.
Identifier: GO:0006559
Synonyms: L-phenylalanine breakdown; L-phenylalanine catabolism; L-phenylalanine degradation
Parent terms: is a amino acid catabolic process; is a aromatic amino acid catabolic process; is a proteinogenic amino acid catabolic process
